Organism: Mus musculus
Source: MSigDB 2026.2.Mm, Mammalian Phenotype Ontology

Members (95):
Casp2, Cdkn2a, Zc2hc1c, Timp1, Nf1, Il21, Aqp8, Tph2, Fa2h, Il25, Trp53inp2, C1qtnf12, Fmr1, Gstk1, Fbxl3, Pllp, Bag5, Il9, Sptbn1, Kcnn4, Trex1, Atp1b1, S100a1, Cacna1g, Pramel1,
Lasp1, Pdk2, Nos2, Gabrg2, Pabir2, Reg3b, Drgx, Atg14, Tbc1d4, Cdkn1b, Tnfsf8, Fstl3, Kdm4d, Asmt, Pdcd7, Celsr1, Lamp1, Prss55, Apbb1ip, Pign, Mc5r, Gna15, Chst8, Fah, Men1,
Kcnab3, Dkkl1, Csf1, Prl3c1, Plpp6, Lgr4, Tcf21, Inha, Kif13a, Rab11fip2, Rfk, Katna1, Adamts12, Nt5e, Safb2, Cdkn2c, Camk4, Vdr, Pfkm, Lancl1, Slc14a2, Map3k9, Lamtor1, Cxcr4, Fam167a,
Mfsd2a, Chchd2, Or9g4, Kcnh8, Trappc1, Plxna4, Prkab1, Adgrg2, Slc37a2, Ccdc182, Ids, Kansl1l, Pi16, Tgds, Emsy, Sall3, Plcb1, Slc14a1, Efcab5, Gkap1

Gene list: MP_ENLARGED_TESTIS
increased size of the male reproductive glands
Exact source: MP:0001148
